Organism: Schizosaccharomyces pombe
Source: Gene Ontology annotations
Aspect: biological process
Evidence codes: IBA biological aspect of ancestor; IEA electronic annotation; ISO sequence orthology

Genes annotated directly (3):
- ypt71 (GTPase Ypt71): involved in, IBA; IEA
- ypt7 (GTPase Ypt7): involved in, IBA; IEA
- ppk13 (serine/threonine protein kinase Ppk13): involved in, ISO

Further genes annotated to more specific terms (1):
- ptc4 (mitochondrial serine/threonine protein phosphatase PP2C catalytic subunit Ptc4)

GO term: regulation of vacuole fusion, non-autophagic
Any process that modulates the frequency, rate or extent of the fusion of two vacuole membranes to form a single vacuole.
Identifier: GO:0032889
Parent terms: is a regulation of vacuole organization
Regulates: regulates vacuole fusion, non-autophagic
Child terms with annotated genes: positive regulation of vacuole fusion, non-autophagic (2); negative regulation of vacuole fusion, non-autophagic (1)
